GO term: extracellular matrix organization
Species: Mus musculus
Database: Gene Ontology annotations
Description: A process that is carried out at the cellular level which results in the assembly, arrangement of constituent parts, or disassembly of an extracellular matrix.
Identifier: GO:0030198
Synonyms: extracellular matrix organisation
Parent terms: is a extracellular structure organization; is a external encapsulating structure organization
Child terms with annotated genes: extracellular matrix disassembly (22); collagen fibril organization (69); glomerular basement membrane development (13); extracellular matrix constituent secretion (6); basement membrane organization (41); extracellular matrix assembly (39); biofilm matrix organization (1); gene expression involved in extracellular matrix organization (3)
Aspect: biological process
Evidence codes: IBA biological aspect of ancestor; IDA direct assay; IEA electronic annotation; IGI genetic interaction; IMP mutant phenotype; ISO sequence orthology; ISS sequence or structural similarity; NAS non-traceable author statement; TAS traceable author statement

Genes annotated directly (113):
- Hpse2 (heparanase 2): acts upstream of or within, IMP (occurs in bladder) PMID:25510506 | involved in, IBA
- Vtn (vitronectin): acts upstream of or within, IDA PMID:18757743
- Vhl (von Hippel-Lindau tumor suppressor): acts upstream of or within, IMP (occurs in cardiovascular system) PMID:16537898
- Tnf (tumor necrosis factor): acts upstream of or within, IDA PMID:15381731
- Idua (iduronidase, alpha-L): acts upstream of or within, IMP PMID:25410057
- Gfap (glial fibrillary acidic protein): acts upstream of or within, IMP (occurs in cerebral cortex) PMID:11487638
- Ptx3 (pentraxin related gene): acts upstream of or within, IDA PMID:17675295; IMP PMID:17675295
- 2300002M23Rik (RIKEN cDNA 2300002M23 gene): acts upstream of or within, IDA PMID:18757743
- Col5a3 (collagen, type V, alpha 3): acts upstream of or within, ISS PMID:10722718
- Olfml2b (olfactomedin-like 2B): acts upstream of or within, IDA PMID:18757743
- Adamtsl2 (ADAMTS-like 2): acts upstream of or within, IMP (occurs in lung) PMID:25762570 | involved in, IEA; IBA
- Mmp9 (matrix metallopeptidase 9): acts upstream of or within, IGI with Lgals3 (occurs in metatarsal bone) PMID:15800063; IMP (occurs in metatarsal bone) PMID:15800063 | involved in, IBA
- Olfml2a (olfactomedin-like 2A): acts upstream of or within, IDA PMID:18757743
- Tgm2 (transglutaminase 2, C polypeptide): involved in, IEA; ISO
- Apbb2 (amyloid beta precursor protein binding family B member 2): acts upstream of or within, IGI with Apbb1 (occurs in cerebral cortex) PMID:16407979
- Dmp1 (dentin matrix protein 1): acts upstream of or within, IDA PMID:18757743 | involved in, IEA; IBA
- Col19a1 (collagen, type XIX, alpha 1): acts upstream of or within, IMP (occurs in esophagus smooth muscle) PMID:15302855 | involved in, IBA
- Nr2e1 (nuclear receptor subfamily 2, group E, member 1): acts upstream of or within, IMP (occurs in retina) PMID:16424942
- Hsd17b12 (hydroxysteroid (17-beta) dehydrogenase 12): acts upstream of or within, IDA PMID:18757743
- Nox1 (NADPH oxidase 1): acts upstream of or within, IMP (occurs in aorta) PMID:16386251
- Egflam (EGF-like, fibronectin type III and laminin G domains): acts upstream of or within, IDA PMID:18757743
- Nid1 (nidogen 1): acts upstream of or within, IDA PMID:18757743 | involved in, IEA
- Nf1 (neurofibromin 1): acts upstream of or within, IMP PMID:16835260
- Adamdec1 (ADAM-like, decysin 1): acts upstream of or within, IMP PMID:35085231
- Smarca4 (SWI/SNF related, matrix associated, actin dependent regulator of chromatin, subfamily a, member 4): acts upstream of or within, IMP (occurs in primitive ventricle cardiac jelly) PMID:18267097
- Kazald1 (Kazal-type serine peptidase inhibitor domain 1): acts upstream of or within, IDA PMID:18757743
- Fbln1 (fibulin 1): acts upstream of or within, IDA PMID:18757743 | involved in, IEA; IBA
- Matn1 (matrilin 1, cartilage matrix protein): involved in, NAS PMID:10397755; NAS PMID:10660556
- Myf5 (myogenic factor 5): acts upstream of or within, IMP (occurs in somite 08 dermomyotome) PMID:16554364; IMP (occurs in somite 09 dermomyotome) PMID:16554364; IMP (occurs in somite 10 dermomyotome) PMID:16554364; IMP (occurs in somite 11 dermomyotome) PMID:16554364; 1 more
- Mpzl3 (myelin protein zero-like 3): acts upstream of or within, IMP PMID:15482472
- Col3a1 (collagen, type III, alpha 1): involved in, IMP PMID:25330296; IMP PMID:31655293
- Col6a4 (collagen, type VI, alpha 4): involved in, IDA (occurs in intestine) PMID:26571399; IBA
- Nphp3 (nephronophthisis 3 (adolescent)): acts upstream of or within, IMP (occurs in metanephros) PMID:7539536
- Pdgfra (platelet derived growth factor receptor, alpha polypeptide): acts upstream of or within, IMP (occurs in palatal shelf mesenchyme) PMID:15543606
- Aplp1 (amyloid beta precursor like protein 1): acts upstream of or within, IGI with Aplp2, App (occurs in cerebral cortex) PMID:15385965 | involved in, IEA
- Nfkb2 (nuclear factor of kappa light polypeptide gene enhancer in B cells 2, p49/p100): acts upstream of or within, IMP (occurs in spleen marginal zone) PMID:10586052
- Hspg2 (perlecan (heparan sulfate proteoglycan 2)): acts upstream of or within, IMP (occurs in bulbus cordis caudal half cardiac muscle) PMID:10579729; IMP (occurs in bulbus cordis rostral half cardiac muscle) PMID:10579729; IMP (occurs in primitive ventricle cardiac muscle) PMID:10579729; IMP (occurs in common atrial chamber left part cardiac muscle) PMID:10579729; 2 more
- Itga8 (integrin alpha 8): acts upstream of or within, IMP PMID:10742111
- Crispld2 (cysteine-rich secretory protein LCCL domain containing 2): acts upstream of or within, IDA PMID:18757743
- Nepn (nephrocan): acts upstream of or within, IDA PMID:18757743
- Vwa1 (von Willebrand factor A domain containing 1): acts upstream of or within, IDA PMID:18757743; IMP (occurs in sciatic nerve) PMID:19279005
- Emilin1 (elastin microfibril interfacer 1): acts upstream of or within, IDA PMID:18757743
- Itih1 (inter-alpha trypsin inhibitor, heavy chain 1): acts upstream of or within, IDA PMID:17675295
- Ero1a (endoplasmic reticulum oxidoreductase 1 alpha): acts upstream of or within, IGI with Prdx4 PMID:22981861; IGI with Ero1b PMID:22981861
- App (amyloid beta precursor protein): acts upstream of or within, IGI with Aplp1, Aplp2 (occurs in cerebral cortex) PMID:15385965 | involved in, IEA
- Lgals3 (lectin, galactose binding, soluble 3): acts upstream of or within, IGI with Mmp9 (occurs in metatarsal bone) PMID:15800063
- Npnt (nephronectin): acts upstream of or within, IDA PMID:18757743 | involved in, IEA
- Tgfb2 (transforming growth factor, beta 2): acts upstream of or within, IMP PMID:11784073; IMP (occurs in arch of aorta) PMID:15528466
- Slc39a8 (solute carrier family 39 (metal ion transporter), member 8): acts upstream of, IMP PMID:29337306; ISO
- Col18a1 (collagen, type XVIII, alpha 1): acts upstream of or within, IMP (occurs in heart valve) PMID:15254016; IMP (occurs in renal tubule) PMID:15254016; IMP (occurs in glomerular basement membrane of mature renal corpuscle) PMID:15254016; IMP (occurs in choroid plexus epithelium) PMID:15254016 | involved in, IBA
- Tnxb (tenascin XB): acts upstream of or within, IMP PMID:15242785
- Mia (MIA SH3 domain containing): acts upstream of or within, IMP PMID:11839810 | involved in, IBA
- Smoc1 (SPARC related modular calcium binding 1): acts upstream of or within, IDA PMID:18757743 | involved in, IBA; IEA
- Adamts20 (ADAM metallopeptidase with thrombospondin type 1 motif 20): acts upstream of or within, IDA PMID:18454205 | involved in, IEA; IBA
- Elf3 (E74-like factor 3): acts upstream of or within, IMP PMID:11984530
- Atp7a (ATPase, copper transporting, alpha polypeptide): acts upstream of or within, IMP (occurs in aorta) PMID:1115218
- Eln (elastin): acts upstream of or within, IDA PMID:18757743
- Ero1b (endoplasmic reticulum oxidoreductase 1 beta): acts upstream of or within, IGI with Ero1a PMID:22981861; IGI with Prdx4 PMID:22981861
- Gfod2 (glucose-fructose oxidoreductase domain containing 2): acts upstream of or within, IDA PMID:18757743 | involved in, IBA
- Tfip11 (tuftelin interacting protein 11): involved in, NAS PMID:11063033
- Vit (vitrin): acts upstream of or within, IDA PMID:18757743 | involved in, IBA
- Tgfbi (transforming growth factor, beta induced): acts upstream of or within, IDA PMID:18757743 | involved in, IBA; IEA
- Wnt3a (WNT family member 3A): acts upstream of or within, IDA PMID:17943183
- Csgalnact1 (chondroitin sulfate N-acetylgalactosaminyltransferase 1): acts upstream of or within, IMP (occurs in cartilage) PMID:21148564
- Fkrp (fukutin related protein): acts upstream of or within, IDA PMID:31296900
- Abi3bp (ABI family member 3 binding protein): acts upstream of or within, IDA PMID:18757743
- Wdr72 (WD repeat domain 72): acts upstream of or within, IMP PMID:35181734
- Rxfp1 (relaxin/insulin-like family peptide receptor 1): acts upstream of or within, IMP (occurs in bronchiole) PMID:15256493
- Fbln5 (fibulin 5): acts upstream of or within, IDA PMID:18757743
- Mmp11 (matrix metallopeptidase 11): acts upstream of or within, IMP PMID:18622425 | involved in, IBA; IEA
- Bcl3 (B cell leukemia/lymphoma 3): acts upstream of or within, IMP (occurs in spleen marginal zone) PMID:10586052
- Dnajb6 (DnaJ heat shock protein family (Hsp40) member B6): acts upstream of or within, IMP (occurs in chorion) PMID:21972064
- Adamts5 (ADAM metallopeptidase with thrombospondin type 1 motif 5): involved in, TAS (part of aortic valve morphogenesis; part of pulmonary valve morphogenesis; part of endocardial cushion morphogenesis) PMID:23531444; IEA; IBA
- Reck (reversion-inducing-cysteine-rich protein with kazal motifs): acts upstream of or within, IMP (occurs in neural tube) PMID:11747814; IMP (occurs in arterial system) PMID:11747814; IMP (occurs in venous system) PMID:11747814 | involved in, IBA
- Adamtsl4 (ADAMTS-like 4): acts upstream of or within, IDA PMID:18757743 | involved in, IBA; IEA
- Ndnf (neuron-derived neurotrophic factor): acts upstream of or within, IDA PMID:18757743 | involved in, IBA
- Tnr (tenascin R): acts upstream of or within, IMP (occurs in optic nerve) PMID:10341229; IMP PMID:11077416; IMP (occurs in spinal cord) PMID:16870730
- Adamts9 (ADAM metallopeptidase with thrombospondin type 1 motif 9): involved in, IMP PMID:20096780; IEA; IBA
- Spint1 (serine protease inhibitor, Kunitz type 1): acts upstream of or within, IMP (occurs in extraembryonic component) PMID:17174946 | involved in, IBA
- Matn4 (matrilin 4): involved in, NAS PMID:11279097
- Col4a6 (collagen, type IV, alpha 6): acts upstream of or within, IDA PMID:10965041 | involved in, IBA
- Pomt1 (protein-O-mannosyltransferase 1): acts upstream of or within, IMP (occurs in Reichert's membrane) PMID:15383666
- Egfl6 (EGF-like-domain, multiple 6): acts upstream of or within, IDA PMID:18757743 | involved in, IEA
- Matn2 (matrilin 2): involved in, NAS PMID:10224097
- Spock2 (sparc/osteonectin, cwcv and kazal-like domains proteoglycan 2): acts upstream of or within, IDA PMID:18757743
- Ibsp (integrin binding sialoprotein): acts upstream of or within, IDA PMID:18757743 | involved in, IBA
- Col27a1 (collagen, type XXVII, alpha 1): acts upstream of or within, IMP (occurs in epiphyseal plate) PMID:22206015 | involved in, IBA
- Aplp2 (amyloid beta precursor-like protein 2): acts upstream of or within, IGI with Aplp1, App (occurs in cerebral cortex) PMID:15385965 | involved in, IEA
- Impg2 (interphotoreceptor matrix proteoglycan 2): acts upstream of or within, IMP (has input chondroitin sulfate) PMID:32265257
- Apbb1 (amyloid beta precursor protein binding family B member 1): acts upstream of or within, IGI with Apbb2 (occurs in cerebral cortex) PMID:16407979
- B4galt1 (UDP-Gal:betaGlcNAc beta 1,4- galactosyltransferase, polypeptide 1): acts upstream of or within, IMP PMID:11900463; IMP (occurs in mammary gland epithelium) PMID:8787759
- Ambn (ameloblastin): acts upstream of or within, TAS PMID:9786327
- Smoc2 (SPARC related modular calcium binding 2): acts upstream of or within, IDA PMID:18757743 | involved in, IBA; IEA
- Foxf1 (forkhead box F1): acts upstream of or within, IGI with Foxf2 (occurs in gut) PMID:16439479
- Pxdn (peroxidasin): involved in, IDA PMID:19590037; IEA; ISO
- Ccdc80 (coiled-coil domain containing 80): acts upstream of or within, IDA PMID:18757743 | involved in, IBA
- Atxn1l (ataxin 1-like): acts upstream of or within, IMP (occurs in lung alveolus) PMID:22014525
- Prdx4 (peroxiredoxin 4): acts upstream of or within, IGI with Ero1a PMID:22981861; IGI with Ero1b PMID:22981861
- Ptk2 (PTK2 protein tyrosine kinase 2): acts upstream of or within, IMP PMID:14642275
- Thsd4 (thrombospondin, type I, domain containing 4): involved in, IBA; IEA
- Tnfrsf11b (tumor necrosis factor receptor superfamily, member 11b (osteoprotegerin)): acts upstream of or within, IDA PMID:18757743
- Matn3 (matrilin 3): involved in, IDA PMID:10660556; NAS PMID:10660556
- Fn1 (fibronectin 1): involved in, ISO
- Impg1 (interphotoreceptor matrix proteoglycan 1): acts upstream of or within, IMP PMID:32265257
- Sox9 (SRY (sex determining region Y)-box 9): acts upstream of or within, IMP (occurs in endocardial cushion) PMID:17350610; IMP PMID:24191021
- Serpinb5 (serine (or cysteine) peptidase inhibitor, clade B, member 5): acts upstream of or within, IMP (occurs in prostate gland) PMID:18593913
- Foxf2 (forkhead box F2): acts upstream of or within, IGI with Foxf1 (occurs in gut) PMID:16439479; IMP (occurs in gut) PMID:16439479
- Agt (angiotensinogen): acts upstream of or within, IMP (occurs in brain) PMID:9734405
- Serac1 (serine active site containing 1): acts upstream of or within, IDA PMID:18757743
- Ercc2 (excision repair cross-complementing rodent repair deficiency, complementation group 2): acts upstream of or within, IMP (occurs in hair shaft) PMID:9651581
- Ecm2 (extracellular matrix protein 2, female organ and adipocyte specific): acts upstream of or within, IDA PMID:18757743 | involved in, IBA
- Postn (periostin, osteoblast specific factor): acts upstream of or within, IMP (occurs in heart valve) PMID:16314533 | involved in, IBA; IEA
- Ccn1 (cellular communication network factor 1): acts upstream of or within, IDA PMID:18757743

Genes annotated directly: involved in, IBA (43):
Col6a5 Col13a1 Col24a1 Mmp13 Mmp10 Col15a1 Mmp17 Col4a3 Col22a1 Mmp16 Mmp25 Mmp14 Mmp12 Mmp21 Col4a1 Mmp15 Mmp3 Col8a1 Mmp2 Col9a3 Mansc4 Mmp8 Mmp20 Col4a2 Col7a1
Col6a6 Col23a1 Col9a1 Col8a2 Col14a1 Mmp1b Mmp19 Col9a2 Mmp24 Marco Col4a5 Mmp23 Col10a1 Colq Mmp7 Otol1 Col17a1 Col16a1

Genes annotated directly: involved in, IEA; IBA (15):
- Adamts10 (ADAM metallopeptidase with thrombospondin type 1 motif 10)
- Adamts3 (ADAM metallopeptidase with thrombospondin type 1 motif 3)
- Adamts1 (ADAM metallopeptidase with thrombospondin type 1 motif 1)
- Adamts12 (ADAM metallopeptidase with thrombospondin type 1 motif 12)
- Adamts18 (ADAM metallopeptidase with thrombospondin type 1 motif 18)
- Adamts15 (ADAM metallopeptidase with thrombospondin type 1 motif 15)
- Adamts6 (ADAM metallopeptidase with thrombospondin type 1 motif 6)
- Adamts13 (ADAM metallopeptidase with thrombospondin type 1 motif 13)
- Adamts2 (ADAM metallopeptidase with thrombospondin type 1 motif 2)
- Adamts8 (ADAM metallopeptidase with thrombospondin type 1 motif 8)
- Adamts7 (ADAM metallopeptidase with thrombospondin type 1 motif 7)
- Adamts19 (ADAM metallopeptidase with thrombospondin type 1 motif 19)
- Adamts4 (ADAM metallopeptidase with thrombospondin type 1 motif 4)
- Adamts14 (ADAM metallopeptidase with thrombospondin type 1 motif 14)
- Adamts16 (ADAM metallopeptidase with thrombospondin type 1 motif 16)

Genes annotated directly: involved in, IEA (5):
- Adamts17 (ADAM metallopeptidase with thrombospondin type 1 motif 17)
- Adamtsl1 (ADAMTS-like 1)
- Adamtsl3 (ADAMTS-like 3)
- Adamtsl5 (ADAMTS-like 5)
- Papln (papilin, proteoglycan-like sulfated glycoprotein)

Complexes and other annotated entities (5):
- Matrilin-1 - Matrilin-3 complex: involved in, NAS PMID:10660556
- Matrilin-1 complex: involved in, NAS PMID:10397755
- Matrilin-2 complex: involved in, NAS PMID:10224097
- Matrilin-3 complex: involved in, IDA PMID:10660556
- Matrilin-4 complex: involved in, NAS PMID:11279097

Further genes annotated to more specific terms (119):
- Acan (aggrecan)
- Antxr2 (anthrax toxin receptor 2)
- Anxa2 (annexin A2)
- Cav1 (caveolin 1, caveolae protein)
- Cav2 (caveolin 2)
- Ccn2 (cellular communication network factor 2)
- Clasp1 (CLIP associating protein 1)
- Clasp2 (CLIP associating protein 2)
- Cma1 (chymase 1, mast cell)
- Col11a1 (collagen, type XI, alpha 1)
- Col11a2 (collagen, type XI, alpha 2)
- Col1a1 (collagen, type I, alpha 1)
- Col1a2 (collagen, type I, alpha 2)
- Col28a1 (collagen, type XXVIII, alpha 1)
- Col2a1 (collagen, type II, alpha 1)
- Col4a4 (collagen, type IV, alpha 4)
- Col5a1 (collagen, type V, alpha 1)
- Col5a2 (collagen, type V, alpha 2)
- Col6a1 (collagen, type VI, alpha 1)
- Comp (cartilage oligomeric matrix protein)
- Creb3l1 (cAMP responsive element binding protein 3-like 1)
- Crtap (cartilage associated protein)
- Ctsg (cathepsin G)
- Ctss (cathepsin S)
- Cyp1b1 (cytochrome P450, family 1, subfamily b, polypeptide 1)
- Dag1 (dystroglycan 1)
- Ddr2 (discoidin domain receptor family, member 2)
- Dpt (dermatopontin)
- Dspp (dentin sialophosphoprotein)
- Efemp2 (epidermal growth factor-containing fibulin-like extracellular matrix protein 2)
- Eng (endoglin)
- Exoc8 (exocyst complex component 8)
- Ext1 (exostosin glycosyltransferase 1)
- Fbn1 (fibrillin 1)
- Fermt1 (fermitin family member 1)
- Fkbp10 (FK506 binding protein 10)
- Fktn (fukutin)
- Flot1 (flotillin 1)
- Flrt2 (fibronectin leucine rich transmembrane protein 2)
- Foxc1 (forkhead box C1)
- Foxc2 (forkhead box C2)
- Fshr (follicle stimulating hormone receptor)
- Gas2 (growth arrest specific 2)
- Gas6 (growth arrest specific 6)
- Gpm6b (glycoprotein m6b)
- Grem1 (gremlin 1, DAN family BMP antagonist)
- Hapln2 (hyaluronan and proteoglycan link protein 2)
- Has1 (hyaluronan synthase 1)
- Has2 (hyaluronan synthase 2)
- Has3 (hyaluronan synthase 3)
- Hmcn1 (hemicentin 1)
- Hpn (hepsin)
- Hs3st3a1 (heparan sulfate (glucosamine) 3-O-sulfotransferase 3A1)
- Hs3st3b1 (heparan sulfate (glucosamine) 3-O-sulfotransferase 3B1)
- Ihh (Indian hedgehog)
- Itgb1 (integrin beta 1 (fibronectin receptor beta))
- Kif9 (kinesin family member 9)
- Klk4 (kallikrein related-peptidase 4 (prostase, enamel matrix, prostate))
- Lamb1 (laminin B1)
- Lamb2 (laminin, beta 2)
- Lamb3 (laminin, beta 3)
- Lamc1 (laminin, gamma 1)
- Large1 (LARGE xylosyl- and glucuronyltransferase 1)
- Lcp1 (lymphocyte cytosolic protein 1)
- Lmx1b (LIM homeobox transcription factor 1 beta)
- Lox (lysyl oxidase)
- Loxl1 (lysyl oxidase-like 1)
- Loxl2 (lysyl oxidase-like 2)
- Loxl3 (lysyl oxidase-like 3)
- Loxl4 (lysyl oxidase-like 4)
- Ltbp4 (latent transforming growth factor beta binding protein 4)
- Megf9 (multiple EGF-like-domains 9)
- Mfap4 (microfibrillar-associated protein 4)
- Mia3 (MIA SH3 domain ER export factor 3)
- Mkx (mohawk homeobox)
- Mpv17 (MpV17 mitochondrial inner membrane protein)
- Myh11 (myosin, heavy polypeptide 11, smooth muscle)
- Myo1e (myosin IE)
- Noxo1 (NADPH oxidase organizer 1)
- Nphs1 (nephrosis 1, nephrin)
- Ntn4 (netrin 4)
- Optc (opticin)
- P3h1 (prolyl 3-hydroxylase 1)
- P3h4 (prolyl 3-hydroxylase family member 4 (non-enzymatic))
- P4ha1 (procollagen-proline, 2-oxoglutarate 4-dioxygenase (proline 4-hydroxylase), alpha 1 polypeptide)
- Pbxip1 (pre B cell leukemia transcription factor interacting protein 1)
- Phldb1 (pleckstrin homology like domain, family B, member 1)
- Phldb2 (pleckstrin homology like domain, family B, member 2)
- Plg (plasminogen)
- Plod1 (procollagen-lysine, 2-oxoglutarate 5-dioxygenase 1)
- Plod2 (procollagen lysine, 2-oxoglutarate 5-dioxygenase 2)
- Plod3 (procollagen-lysine, 2-oxoglutarate 5-dioxygenase 3)
- Pmp22 (peripheral myelin protein 22)
- Pomgnt1 (protein O-linked mannose beta 1,2-N-acetylglucosaminyltransferase)
- Pomt2 (protein-O-mannosyltransferase 2)
- Prickle1 (prickle planar cell polarity protein 1)
- Qsox1 (quiescin Q6 sulfhydryl oxidase 1)
- Qsox2 (quiescin Q6 sulfhydryl oxidase 2)
- Ramp2 (receptor (calcitonin) activity modifying protein 2)
- Ric8a (RIC8 guanine nucleotide exchange factor A)
- Scara3 (scavenger receptor class A, member 3)
- Scx (scleraxis scleraxis bHLH transcription factor)
- Selenon (selenoprotein N)
- Serpinf2 (serine (or cysteine) peptidase inhibitor, clade F, member 2)
- Serpinh1 (serine (or cysteine) peptidase inhibitor, clade H, member 1)
- Sfrp2 (secreted frizzled-related protein 2)
- Sh3pxd2b (SH3 and PX domains 2B)
- Smpd3 (sphingomyelin phosphodiesterase 3, neutral)
- Spint2 (serine protease inhibitor, Kunitz type 2)
- Sulf1 (sulfatase 1)
- Sulf2 (sulfatase 2)
- Tfap2a (transcription factor AP-2, alpha)
- Tgfb1 (transforming growth factor, beta 1)
- Tgfbr1 (transforming growth factor, beta receptor I)
- Tmem38b (transmembrane protein 38B)
- Vipas39 (VPS33B interacting protein, apical-basolateral polarity regulator, spe-39 homolog)
- Vps33b (vacuolar protein sorting 33B)
- Wt1 (WT1 transcription factor)
- Zfp469 (zinc finger protein 469)
